Organism: Danio rerio
Source: ZFIN single-gene phenotypes, by affected structure or process
Aspect: zebrafish anatomy

Genes whose perturbation gives this phenotype (5):
- cyp26b1 (cytochrome P450 family 26 subfamily B member 1): (morphology) cyp26b1<t24295/t24295> ZDB-PUB-111111-5
- ahr2 (aryl hydrocarbon receptor 2): (decreased size) ahr2<hu3335/hu3335> ZDB-PUB-120117-13; (morphology) ahr2<osu1/osu1> (SPF 5-D) ZDB-PUB-180302-7
- bum: (distended) bum<tg413/tg413> ZDB-PUB-150331-5; (protruding out of orbit) bum<tg413/tg413> ZDB-PUB-150331-5; (ventral margin rough) bum<tg413/tg413> ZDB-PUB-150331-5
- sumf1 (sulfatase modifying factor 1): (absent) sumf1<la015919Tg/la015919Tg> (TL) ZDB-PUB-220622-49
- nkx3-2 (NK3 homeobox 2): (increased size) nkx3-2<ua5011/ua5011> (AB) ZDB-PUB-200613-5; (flared) nkx3-2<ua5011/ua5011> (AB) ZDB-PUB-200613-5; (flared) nkx3-2<el802/el802> ZDB-PUB-200613-5; 1 more

Phenotype: supraorbital bone
Paired dermal bones that form the anterodorsal margin of the orbit.
Identifier: ZFA:0000691
Synonyms: supraorbital bones
Parent terms: is a dermal bone; part of dermatocranium; part of orbital region
